# Aerobic glycolysis augmented

Organism: Homo sapiens
Source: Harmonizome dataset WikiPathways Pathways 2024
Set type: pathway
Association: protein-pathway associations from curated pathways
Measurement: association by literature curation

Genes (13):
PFKM, GAPDH, GPI, HK1, LDHA, SLC2A1, GPT, PGK1, PKM, PGAM2, ENO1, TPI1, ALDOA

Link: https://www.wikipathways.org/pathways/WP4628.html
